Organism: Homo sapiens
Source: GenCC gene-disease validity submissions

Genes (1):
- FXYD2 (FXYD domain containing ion transport regulator 2): moderate (autosomal dominant, ClinGen) PMID:15755730 PMID:18448590; strong (autosomal dominant, Labcorp Genetics (formerly Invitae)) PMID:3298795 PMID:11062458; supportive (autosomal dominant, Orphanet) PMID:17980699; moderate (autosomal dominant, PanelApp Australia) PMID:11062458 PMID:12763862

Disease: renal hypomagnesemia 2
Identifier: MONDO:0007937
